negative regulation of protein import into nucleus
Canis lupus familiaris, Gene Ontology annotations

Any process that stops, prevents, or reduces the frequency, rate or extent of the movement of proteins from the cytoplasm into the nucleus.

Identifier: GO:0042308
Synonyms: down regulation of protein import into nucleus; down-regulation of protein import into nucleus; downregulation of protein import into nucleus; negative regulation of protein import into cell nucleus; negative regulation of protein transport from cytoplasm to nucleus; negative regulation of protein-nucleus import
Parent terms: is a regulation of protein import into nucleus; is a negative regulation of nucleocytoplasmic transport; is a negative regulation of intracellular protein transport; is a negative regulation of protein localization to nucleus
Regulates: negatively regulates protein import into nucleus
Aspect: biological process
Evidence codes: IEA electronic annotation

Genes annotated directly (3):
- NFKBIA (NFKB inhibitor alpha): involved in, IEA
- CD36 (CD36 molecule): involved in, IEA
- FERMT1 (FERM domain containing kindlin 1): involved in, IEA
